medroxyprogesterone
Homo sapiens, Harmonizome dataset GeneRIF Biological Term Annotations

A 3-oxo Delta(4)-steroid that is pregn-4-ene-3,20-dione substituted by an alpha-hydroxy group at position 17 and a methyl group at position 6. (Chemical Entities of Biological Interest Ontology, CHEBI_6715)

Set type: biological term
Association: gene-biological term associations from literature-supported statements describing functions of genes
Measurement: association by literature curation

Genes (12):
NR3C1 AR IL12B IL6 CD40 JAK2 IL12A CD40LG STAT3 JAK1 SLCO2A1 F3
